Organism: Homo sapiens
Source: Enrichr library UK Biobank GWAS v1 (part 2 of 2)
Set type: genes mapped to variants associated with a trait
Resource: https://www.ukbiobank.ac.uk/tag/gwas/

Genes, continued:
MEI4, MEIS1, MEIS2, MELK, MEMO1, MEOX2, MEPE, METTL13, METTL15, METTL4, MEX3B, MEX3C, MFHAS1, MFSD6, MGA, MGAT1, MGAT5, MGMT, MGST1, MGST2, MIA2, MICAL2, MICAL3, MICALL1, MICU3,
MID1, MID1IP1, MIMS1, MINDY4, MINPP1, MIPOL1, MIR3667HG, MIR646HG, MISO1, MITF, MKI67, MKLN1, MLF2, MLIP, MLLT3, MLLT6, MLXIP, MMADHC, MME, MMP13, MMP16, MMP2, MMP25, MMS22L, MMUT,
MN1, MOGAT1, MORC1, MORC4, MOSPD2, MPDZ, MPHOSPH6, MPHOSPH8, MPP1, MPP7, MPPED2, MREG, MRGPRG, MROH5, MROH9, MRPL1, MRPL15, MRPL17, MRPL39, MRPL47, MRPS22, MRPS27, MRPS28, MRPS9, MS4A3,
MS4A7, MS4A8, MSH6, MSI2, MSMO1, MSR1, MSRA, MSX2, MTCL3, MTERF1, MTHFD1L, MTHFS, MTMR1, MTMR10, MTMR14, MTMR3, MTMR6, MTNR1A, MTNR1B, MTPAP, MTPN, MTR, MTRNR2L1, MTRNR2L11, MTRNR2L12,
MTRNR2L13, MTRNR2L2, MTRNR2L5, MTRNR2L6, MTRR, MTSS1, MTUS2, MTX2, MUCL1, MVK, MYBPC2, MYCBP2, MYCN, MYDGF, MYEOV, MYH10, MYH13, MYH3, MYL2, MYLIP, MYO10, MYO15A, MYO15B, MYO16, MYO1H,
MYO3A, MYO3B, MYO5B, MYO6, MYO9B, MYOF, MYOM2, MYOM3, MYPN, MYRIP, MYSM1, MYT1L, MZB1, MZT1, N4BP1, N4BP2, N4BP2L2, NAA35, NAALADL2, NABP1, NADSYN1, NAF1, NALCN, NALF1, NAMPTP1,
NAP1L1, NAP1L3, NAP1L4, NASP, NAT16, NAT2, NAT8, NAV1, NAV2, NAV3, NAXD, NBAS, NBEA, NBEAL1, NCALD, NCAM1, NCAM2, NCAN, NCK2, NCKAP5, NCOA2, NCOA3, NCOR1, NDC1, NDFIP2,
NDN, NDNF, NDP, NDST4, NDUFV2, NEB, NEBL, NECTIN1, NECTIN3, NEDD1, NEDD4L, NEDD9, NEFM, NEGR1, NEIL3, NEK10, NEK11, NEK6, NEK7, NELFCD, NELL1, NELL2, NENF, NETO2, NEUROD1,
NEUROD6, NEUROG1, NFAM1, NFASC, NFATC2, NFATC2IP, NFE2L3, NFIA, NFIB, NFKB1, NFKBIA, NFKBIZ, NFX1, NGDN, NGF, NGLY1, NHERF2, NHS, NID2, NIPAL1, NIPBL, NKAIN2, NKX6-1, NLGN1, NLGN3,
NLGN4X, NLN, NLRP1, NLRP3, NLRP9, NMBR, NME8, NMNAT2, NMNAT3, NMU, NMUR1, NMUR2, NOAZFP, NOCT, NOD2, NOG, NOL4, NOS1, NOS1AP, NOSIP, NOVA1, NOX3, NOX4, NPAP1, NPAS2,
NPAS3, NPBWR1, NPC1L1, NPFFR1, NPFFR2, NPHP1, NPIPA5, NPIPB5, NPNT, NPSR1, NPVF, NPY2R, NR2F1, NR3C2, NR4A2, NR4A3, NR5A2, NREP, NRF1, NRG1, NRG3, NRIP1, NRK, NRN1L, NRP1,
NRP2, NRSN1, NRXN1, NRXN3, NSF, NSMAF, NSMCE2, NSUN2, NSUN3, NT5C1B, NTF3, NTM, NTMT1, NTNG2, NTRK2, NTRK3, NUAK1, NUB1, NUBP2, NUCKS1, NUDCD1, NUDT12, NUDT15, NUDT3, NUF2,
NUFIP1, NUMA1, NUMB, NUP35, NUP50, NUP62CL, NUP88, NUPR2, NXF5, NXPE1, NXPH1, NXPH2, NXT2, NYAP2, OAT, OBI1, OBSCN, OBSL1, OCA2, OCLN, OCM, OCM2, ODF2, OFCC1, OGDH,
OGFRL1, OGN, OLFM3, OLFM4, OLFML1, OLIG1, OLIG3, OMA1, ONECUT2, OPCML, OPN5, OPRK1, OPRM1, OR10J1, OR13A1, OR13C8, OR13F1, OR13H1, OR14C36, OR1G1, OR1M1, OR2A2, OR2AT4, OR2B6, OR2H2,
OR2M4, OR2Z1, OR4C12, OR4C13, OR4F6, OR4X2, OR52B2, OR52E2, OR52K1, OR52L1, OR52M1, OR5AN1, OR5H1, OR6C3, OR6C4, OR6J1, OR6S1, OR8B2, ORC2, ORM2, OSBP2, OSBPL11, OSBPL2, OSBPL8, OSBPL9,
OSGIN2, OSR1, OSTN, OTOF, OTOGL, OTOL1, OTOP1, OTOR, OTUD6B, OTUD7A, OTUD7B, OTX2, OXCT1, OXR1, OXSR1, P2RY1, P2RY14, P4HA1, P4HA2, PABIR2, PABPC4L, PABPC5, PACRG, PACS2, PADI2,
PAFAH2, PAK3, PAK5, PALLD, PALM2AKAP2, PALMD, PALS2, PAM, PAMR1, PANK1, PANX2, PAPOLG, PAPPA, PAPSS1, PAQR3, PARD3, PARD3B, PARL, PARM1, PARP11, PARP8, PARVA, PARVB, PASD1, PATE4,
PATJ, PAX1, PAX3, PAX5, PAX7, PAX9, PBX3, PCBD1, PCBD2, PCBP3, PCCA, PCDH10, PCDH11X, PCDH15, PCDH17, PCDH18, PCDH19, PCDH20, PCDH7, PCDH8, PCDH9, PCDHGA7, PCED1B, PCGF5, PCLO,
PCNX1, PCNX2, PCSK2, PCSK5, PCSK9, PCTP, PCYT1A, PCYT1B, PDCD6, PDCD6IP, PDE10A, PDE1A, PDE1C, PDE4B, PDE4D, PDE6C, PDE6H, PDE7B, PDGFC, PDGFD, PDGFRA, PDGFRL, PDHA1, PDHA2, PDHX,
PDK1, PDLIM5, PDS5B, PDZD2, PDZRN3, PDZRN4, PEAK1, PEBP4, PELI2, PEMT, PENK, PEPD, PERP, PEX11G, PEX2, PFKP, PGBD5, PGM2, PGRMC1, PGRMC2, PHACTR1, PHACTR2, PHACTR4, PHF14, PHF2,
PHF20, PHF20L1, PHF21A, PHF21B, PHF3, PHF8, PHIP, PHKA2, PHKB, PHLDA1, PHYH, PHYHIPL, PI4K2B, PI4KA, PIAS4, PID1, PIEZO1, PIEZO2, PIGH, PIGN, PIGZ, PIK3AP1, PIK3C3, PIK3R1, PIK3R3,
PIK3R4, PIK3R5, PIM1, PIP, PIRT, PITPNC1, PITPNM2, PITX1-AS1, PITX2, PIWIL3, PIWIL4, PJA1, PKHD1, PKIA, PKN1, PKN2, PKN3, PKP1, PKP2, PKP3, PKP4, PLA1A, PLA2G4A, PLA2G4D, PLA2G7,
PLAA, PLAG1, PLBD2, PLCB1, PLCB3, PLCB4, PLCE1, PLCG2, PLCH1, PLCL1, PLCL2, PLCXD3, PLCZ1, PLD5, PLEK, PLEKHA5, PLEKHA6, PLEKHF2, PLEKHG1, PLEKHG2, PLEKHG7, PLEKHH2, PLEKHM3, PLK2, PLPP3,
PLPP7, PLRG1, PLS1, PLS3, PLSCR1, PLSCR5, PLXDC2, PLXNA2, PLXNA4, PLXNC1, PM20D2, PMAIP1, PMP2, PMPCB, PNLIPRP2, PNPLA8, PNPO, PNPT1, PODXL, POF1B, POFUT2, POFUT3, POGK, POLD3, POLE,
POLE4, POLH, POLK, POLM, POLR1F, POLR2F, POLR2M, POM121, POM121L12, POMC, POMZP3, POP4, POT1, POU3F1, POU3F2, POU3F3, POU3F4, POU5F1B, POU5F2, POU6F2, PPA1, PPARGC1A, PPARGC1B, PPFIA2, PPFIBP2,
PPM1D, PPM1H, PPM1L, PPP1R12A, PPP1R12B, PPP1R14C, PPP1R21, PPP1R9A, PPP2R3A, PPP2R5E, PPP3CA, PPP3R2, PPP4R2, PPP4R3A, PPP4R4, PPP6R2, PPP6R3, PRB3, PRCP, PRDM1, PRDM16, PRDM2, PRDM5, PRDM6, PRDM8,
PRDM9, PRDX4, PRELID2, PRELID3B, PREP, PREX1, PREX2, PRH2, PRICKLE2, PRIM2, PRKAG2, PRKAR1B, PRKAR2A, PRKCA, PRKCE, PRKCI, PRKCQ, PRKCZ, PRKD1, PRKDC, PRKG1, PRKX, PRL, PRLHR, PRLR,
PRMT6, PRODH2, PROK2, PROKR1, PROM1, PROS1, PROX1, PRPF4, PRR16, PRR20A, PRR22, PRR23E, PRR32, PRR5L, PRRG3, PRSS12, PRSS33, PRSS48, PRSS55, PRSS58, PRTG, PSAPL1, PSAT1, PSD3, PSMD11,
PSMD14, PTBP2, PTCH1, PTCHD1, PTCHD4, PTEN, PTGER3, PTGFR, PTGFRN, PTGS1, PTH1R, PTH2R, PTP4A2, PTPN14, PTPN4, PTPN9, PTPRB, PTPRC, PTPRD, PTPRF, PTPRG, PTPRK, PTPRM, PTPRN2, PTPRR,
PTPRS, PTPRT, PTPRU, PUM2, PURA, PXDNL, PXN, PYCR3, PYY, PZP, QPCT, QRSL1, QSER1, RAB11A, RAB11FIP3, RAB11FIP5, RAB18, RAB27B, RAB28, RAB30, RAB38, RAB3GAP2, RAB40AL, RAB6B, RAB6C,
RAB7A, RAB9B, RABL6, RAD18, RAD51AP2, RAD51B, RAD51C, RAF1, RALA, RALBP1, RALGAPA1, RALGPS2, RALYL, RAMP3, RANBP2, RANBP6, RAP1A, RAP2A, RAPGEF2, RAPGEF5, RAPGEF6, RAPSN, RARB, RARG, RASA2,
RASAL2, RASD1, RASEF, RASGEF1A, RASGEF1B, RASGEF1C, RASGRP1, RASL12, RASSF2, RASSF3, RASSF8, RB1CC1, RBBP8, RBFOX1, RBFOX3, RBM12, RBM12B, RBM17, RBM19, RBM20, RBM24, RBM26, RBM27, RBM47, RBMS1,
RBMS3, RBMX, RCAN1, RCAN2, RCC2, RCHY1, RCL1, RCN1, RCOR1, RCSD1, RDH14, RDX, REC114, REEP3, REEP5, REG3G, RELCH, RELL1, RELN, REPS2, RERE, RERGL, RFC1, RFC3, RFLNA,
RFPL2, RFPL4B, RFTN2, RFX3, RFX4, RGL1, RGMB, RGN, RGPD3, RGS13, RGS18, RGS3, RGS6, RGS7, RHAG, RHBDD1, RHBDL2, RHOBTB1, RHOBTB3, RHOU, RIC3, RIC8B, RIF1, RIIAD1, RIMBP2,
RIMS1, RIMS2, RIN2, RIN3, RIOK1, RIPK2, RIPK4, RIPOR2, RIPOR3, RIT2, RLN2, RMDN1, RMDN2, RND3, RNF111, RNF125, RNF126, RNF139, RNF144A, RNF144B, RNF145, RNF150, RNF170, RNF180, RNF19A,
RNF216, RNF32-DT, RNFT2, RNLS, ROBO1, ROBO2, ROBO3, ROPN1, ROR1, ROR2, RORA, RORB, RP9, RPA1, RPF1, RPGRIP1, RPGRIP1L, RPH3A, RPH3AL, RPIA, RPL23, RPL24, RPL4, RPL5, RPRD1A,
RPRD2, RPS10-NUDT3, RPS12, RPS14, RPS29, RPS6KA1, RPS6KA3, RPS6KA4, RPS6KA5, RPSA2, RPTN, RPTOR, RRAGC, RRBP1, RRM2, RRP15, RRP7A, RS1, RSF1, RSL24D1, RSPO1, RSPO4, RSRC1, RTL10, RTL6,
RTL9, RUBCN, RUBCNL, RUFY1, RUNX1, RUNX1T1, RUNX2, RUNX3, RUVBL1, RWDD4, RXFP2, RYBP, RYK, RYR2, RYR3, S100A7, S1PR1, SACK1B, SACK1F, SACS, SAE1, SALL1, SALL3, SALL4, SAMD12,
SAMD13, SAMD4A, SAMD5, SAMD9, SAP130, SARDH, SASH1, SATB1, SATB2, SBF2, SBNO2, SC5D, SCAF8, SCAI, SCARA5, SCARB2, SCFD2, SCGB1A1, SCGB2B2, SCGN, SCIN, SCML2, SCN2A, SCN7A, SCOC,
SCP2D1-AS1, SCTR, SCUBE1, SDC2, SDF2L1, SDHAF3, SDK1, SDK2, SDR9C7, SDS, SEC14L4, SEC23A, SEC61A1, SEC61G, SEL1L, SELENOP, SELP, SEM1, SEMA3A, SEMA3C, SEMA3D, SEMA3E, SEMA4D, SEMA4F, SEMA5A,
SEMA5B, SEMA6A, SEMA6D, SENP7, SEPTIN6, SEPTIN7, SEPTIN9, SERAC1, SERINC5, SERPINA6, SERPINA7, SERPINB8, SERPINE2, SERPINF2, SERPINI2, SERTAD2, SERTAD4, SERTM1, SESTD1, SETBP1, SETMAR, SEZ6L, SF3B1, SFI1, SFMBT2,
SFPQ, SFRP1, SFRP4, SFSWAP, SGCD, SGCE, SGCG, SGCZ, SGIP1, SGK1, SGK3, SGMS1, SGO1, SGSM2, SGTB, SH2B3, SH2D4B, SH3BGR, SH3BP4, SH3BP5, SH3GL2, SH3GL3, SH3PXD2A, SH3RF3, SH3TC1,
SH3TC2, SHANK2, SHC3, SHCBP1, SHISA3, SHISA6, SHISA9, SHISAL2B, SHOC1, SHOX2, SHQ1, SHROOM3, SHROOM4, SI, SIAH3, SIK1, SIK3, SIL1, SIM1, SIM2, SINHCAF, SIRPG, SIX1, SKA1, SKAP2,
SKI, SKOR2, SLC10A2, SLC10A7, SLC11A1, SLC12A3, SLC12A4, SLC12A8, SLC13A1, SLC13A3, SLC16A1, SLC16A12, SLC16A14, SLC16A7, SLC17A4, SLC17A6, SLC18A2, SLC19A3, SLC1A3, SLC1A6, SLC20A1, SLC22A10, SLC22A23, SLC22A8, SLC25A13,
SLC25A21-AS1, SLC25A24, SLC25A25, SLC25A26, SLC25A29, SLC25A30, SLC25A42, SLC25A46, SLC28A1, SLC28A3, SLC2A1, SLC2A13, SLC2A9, SLC30A1, SLC30A5, SLC30A8, SLC30A9, SLC32A1, SLC35B3, SLC35F4, SLC35F5, SLC37A1, SLC37A2, SLC37A3, SLC38A1,
SLC38A4, SLC38A9, SLC39A10, SLC39A11, SLC39A8, SLC44A5, SLC4A10, SLC4A3, SLC4A4, SLC4A5, SLC4A7, SLC52A2, SLC5A7, SLC60A2, SLC66A1LP, SLC66A2, SLC6A1, SLC6A11, SLC6A15, SLC6A19, SLC6A20, SLC6A9, SLC71A1, SLC7A11, SLC7A5,
SLC8A1, SLC8A3, SLC9A1, SLC9A3, SLC9A7, SLC9A9, SLCO1B7, SLCO3A1, SLCO4C1, SLCO6A1, SLF1, SLFN11, SLIT2, SLIT3, SLITRK1, SLITRK2, SLITRK5, SLITRK6, SLK, SLX4IP, SMAD1, SMAD4, SMAD7, SMAP1, SMARCA1,
SMARCA2, SMARCA4, SMARCD3, SMC2, SMC6, SMCHD1, SMCO4, SMIM18, SMIM2, SMIM20, SMIM21, SMLR1, SMOC2, SMR3B, SMYD3, SNAI2, SNCA, SNCAIP, SND1, SNED1, SNRK, SNTB1, SNTG1, SNTG2, SNX13,
SNX16, SNX19, SNX29, SNX6, SNX7, SOBP, SOCS2, SOD2, SOHLH2, SORBS2, SORCS1, SORCS3, SORL1, SORT1, SOS1, SOX1, SOX11, SOX14, SOX2, SOX3, SOX4, SOX5, SOX6, SOX9, SP100,
SP3, SP4, SPACA1, SPACA5B, SPACDR, SPAG1, SPAG16, SPAG17, SPAG6, SPANXB1, SPANXN1, SPANXN4, SPATA13, SPATA16, SPATA17, SPATA18, SPATA19, SPATA2, SPATA20, SPATA21, SPATA31D1, SPATA31E1, SPATA31F1, SPATA4, SPATA6,
SPATA8, SPATS2L, SPECC1, SPEF2, SPEN, SPHKAP, SPIC, SPIDR, SPIN4, SPINK7, SPIRE1, SPIRE2, SPMAP2L, SPNS2, SPOCK1, SPOCK3, SPON2, SPOPL, SPP2, SPPL3, SPRED2, SPRY1, SPRY2, SPRYD4, SPSB1,
SPTLC3, SPTSSB, SQOR, SRBD1, SRD5A1, SRGAP1, SRL, SRPX2, SRRM4, SRSF3, SS18, SSBP2, SSMEM1, SSTR4, SSX2IP, ST14, ST18, ST20-MTHFS, ST3GAL1, ST3GAL4, ST6GAL1, ST6GAL2, ST6GALNAC3, ST7-OT4, ST8SIA1,
ST8SIA2, ST8SIA4, ST8SIA6, STAC, STAG1, STARD4, STARD9, STC1, STC2, STEAP1, STIM1, STIM2, STK3, STK31, STK32A, STK32B, STK32C, STK33, STK39, STK4, STMND1, STOML1, STPG2, STRA6, STS,
STT3B, STUM, STX18, STXBP5, STXBP5L, STXBP6, SUB1, SUCLA2, SUCLG1, SUCLG2, SUCNR1, SUCO, SUGCT, SULF1, SULT1B1, SULT1C4, SUN3, SUPT20H, SUPT3H, SUPV3L1, SURF6, SUSD1, SUV39H2, SV2B, SV2C,
SVIL, SWAP70, SYCP2, SYK, SYN3, SYNE1, SYNE2, SYNGR1, SYNPO2, SYNPR, SYT1, SYT10, SYT16, SYT17, SYT4, SYT6, SYTL2, TAAR2, TAC1, TACC2, TACR1, TACR3, TADA2A, TAF1B, TAF5L,
TAFA1, TAFA2, TAFA4, TAFA5, TAL2, TAMALIN, TAMM41, TANC1, TANC2, TANGO2, TANK, TAOK1, TARBP1, TAS2R1, TAS2R39, TASL, TASOR, TBC1D1, TBC1D14, TBC1D2, TBC1D20, TBC1D22A, TBC1D2B, TBC1D32, TBC1D3F,
TBC1D5, TBCA, TBCC, TBL1XR1, TBPL2, TBR1, TBX15, TBX18, TBX20, TBX3, TBX4, TBXA2R, TBXT, TCEAL7, TCEANC2, TCERG1L, TCF12, TCF20, TCF21, TCF24, TCF4, TCF7, TCF7L2, TCL1B, TCN1,
TCP10L, TCP11L1, TCP11L2, TDRD12, TDRD15, TDRD3, TDRP, TEAD1, TECRL, TEKT3, TEKT5, TENM1, TENM2, TENM3, TENM4, TENT5A, TERF1, TERT, TET2, TEX11, TEX13A, TEX14, TFAM, TFAP2C, TFAP2D,
TFAP4, TFDP2, TFEB, TFPI, TGFB2, TGFB3, TGFBR2, TGFBRAP1, TGIF2LX, TGM3, TGM6, THADA, THBS2, THOC2, THOC3, THRB, THSD1, THSD4, THSD7A, THSD7B, TIA1, TIAM1, TIMP3, TINAG, TIPARP,
TJP1, TLCD4-RWDD3, TLE1, TLE3, TLE4, TLK2, TLL1, TLN2, TLR10, TLR2, TLR4, TLR5, TLR6, TLR8, TLR9, TM2D1, TM6SF1, TMC3, TMCC1, TMCO1, TMCO4, TMCO5A, TMED3, TMEFF1, TMEFF2,
TMEM108, TMEM114, TMEM117, TMEM121, TMEM123, TMEM130, TMEM131L, TMEM132B, TMEM132C, TMEM132D, TMEM14B, TMEM150C, TMEM151B, TMEM161B, TMEM167A, TMEM17, TMEM174, TMEM178A, TMEM178B, TMEM18, TMEM182, TMEM200C, TMEM213, TMEM220, TMEM229A,
TMEM229B, TMEM232, TMEM244, TMEM247, TMEM255A, TMEM255B, TMEM26, TMEM260, TMEM38B, TMEM45B, TMEM47, TMEM50B, TMEM64, TMEM68, TMEM72, TMEM8B, TMOD1, TMPRSS15, TMTC1, TMTC2, TMX1, TMX3, TMX4, TNFAIP8, TNFRSF11B,
TNFRSF13B, TNFSF13B, TNFSF18, TNIK, TNIP1, TNIP2, TNIP3, TNKS, TNNT1, TNP1, TNPO3, TNR, TNRC18, TNRC6A, TNS3, TNXB, TOGARAM2, TOLLIP, TOM1L1, TOMM7, TOP1, TOP3B, TOPAZ1, TOR1AIP2, TOX,
TOX2, TOX3, TP53I11, TP63, TPK1, TPP2, TPRA1, TPRG1, TPRXL, TPTE2, TRAK1, TRAM1L1, TRANK1, TRDN, TRH, TRHDE, TRIB2, TRIM13, TRIM2, TRIM29, TRIM33, TRIM36, TRIM40, TRIM42, TRIM43,
TRIM44, TRIM49B, TRIM55, TRIM61, TRIM62, TRIM71, TRIML1, TRIR, TRMT11, TRMT9B, TRPA1, TRPC4, TRPC5, TRPC7, TRPM3, TRPM6, TRPM7, TRPS1, TSC22D2, TSHB, TSHZ2, TSHZ3, TSLIG3A, TSN, TSPAN18,
TSPAN19, TSPAN2, TSPAN5, TSPAN9, TSPYL2, TSSK1B, TTBK2, TTC1, TTC23, TTC27, TTC28, TTC29, TTC3, TTC32, TTC39B, TTC39C, TTC7A, TTC8, TTC9C, TTK, TTLL2, TTLL5, TTLL7, TTN, TTYH1,
TUBA1C, TUBA3C, TUBA3E, TUBB2A, TUBD1, TUBGCP3, TUSC1, TUSC3, TUT4, TUT7, TWIST2, TXNDC8, TXNL1, TXNRD1, TYR, TYRP1, TYW1, TYW1B, TYW2, TYW3, U2SURP, UACA, UBA6, UBAP2, UBAP2L,
UBD, UBE2E2, UBE2E3, UBE2F, UBE2QL1, UBE2V2, UBE3D, UBE4B, UBL3, UBL4B, UBLCP1, UBN1, UBQLN1, UBR3, UBR4, UCHL3, UCKL1, UCP2, UGGT2, UGP2, UGT1A6, UGT1A8, UGT2B10, UGT2B4, UIMC1,
ULK2, ULK4, UMAD1, UNC13C, UNC45B, UNC5B, UNC5C, UNC5CL, UNC5D, UNC79, UNC93B1, UNCX, UNKL, UPF2, UPF3B, UQCC2, UQCR11, UQCRB, UQCRFS1, USH1C, USH2A, USP10, USP12, USP15, USP22,
USP24, USP25, USP28, USP31, USP34, USP44, USP45, USP53, USP54, USP6NL, USP9X, UST, UTP14A, UTP18, UTRN, UTS2B, UVRAG, UXS1, VANGL1, VAT1L, VAV1, VAV2, VAV3, VCAM1, VCX,
VEGFA, VEGFC, VEPH1, VGLL2, VGLL3, VIPR2, VIT, VKORC1L1, VLDLR, VOPP1, VPS13B, VPS13D, VPS41, VPS53, VPS54, VRK1, VRK2, VSNL1, VSTM1, VSTM2A, VSTM4, VTI1A, VWA3A, VWA3B, VWA5A,
VWA5B1, VWA8, VWC2, VWF, WAC, WASF2, WASF3, WASL, WBP1, WDFY3, WDFY4, WDPCP, WDR1, WDR11, WDR27, WDR37, WDR38, WDR4, WDR43, WDR59, WDR7, WDR70, WDR72, WDR75, WDR89,
WIF1, WIPF3, WIPI2, WNK1, WNT2, WNT4, WNT5B, WRN, WTIP, WWOX, WWTR1, XCL2, XIAP, XIRP1, XIRP2, XKR4, XKR6, XKR9, XPA, XPNPEP1, XPNPEP3, XPO4, XPO6, XRCC4, XRCC5,
XRN2, XYLT1, YBX1, YES1, YIPF4, YIPF6, YPEL1, YTHDC1, YTHDC2, YTHDF1, YTHDF3, YWHAQ, YWHAZ, YY1AP1, ZBBX, ZBTB10, ZBTB20, ZBTB34, ZBTB46, ZBTB5, ZBTB7C, ZBTB8A, ZC2HC1C, ZC3H11A, ZC3H11D,
ZC3H13, ZC3H15, ZC3H3, ZCCHC17, ZCCHC24, ZCCHC7, ZCCHC9, ZCWPW2, ZDHHC14, ZDHHC19, ZDHHC2, ZDHHC7, ZEB2, ZFAND3, ZFAND5, ZFAT, ZFHX3, ZFHX4, ZFP28, ZFP36L1, ZFP42, ZFP64, ZFP69, ZFPM2, ZFYVE9,
ZHX2, ZIC1, ZIC3, ZIC4, ZMAT2, ZMAT3, ZMAT4, ZMIZ1, ZMYM2, ZNF101, ZNF107, ZNF12, ZNF160, ZNF184, ZNF202, ZNF208, ZNF213, ZNF217, ZNF234, ZNF236, ZNF250, ZNF254, ZNF268, ZNF280B, ZNF292,
ZNF304, ZNF311, ZNF322, ZNF326, ZNF341, ZNF354A, ZNF365, ZNF366, ZNF383, ZNF385D, ZNF407, ZNF423, ZNF431, ZNF438, ZNF440, ZNF454, ZNF462, ZNF469, ZNF479, ZNF486, ZNF507, ZNF519, ZNF521, ZNF525, ZNF536,
ZNF546, ZNF562, ZNF583, ZNF584, ZNF608, ZNF609, ZNF611, ZNF613, ZNF622, ZNF629, ZNF638, ZNF648, ZNF697, ZNF701, ZNF703, ZNF710, ZNF716, ZNF721, ZNF727, ZNF782, ZNF783, ZNF789, ZNF80, ZNF800, ZNF804A,
ZNF804B, ZNF844, ZNF85, ZNF850, ZNF852, ZNF98, ZNG1B, ZNHIT6, ZNRF1, ZNRF3, ZPLD1, ZRANB1, ZSCAN4, ZSWIM2, ZSWIM5, ZSWIM6, ZSWIM7, ZWINT

Gene set: Pulse wave Arterial Stiffness index 21021 raw
